GO term: calcium ion-regulated exocytosis of neurotransmitter
Species: Homo sapiens
Database: Gene Ontology annotations
Description: The release of a neurotransmitter into the synaptic cleft by exocytosis of synaptic vesicles, where the release step is dependent on a rise in cytosolic calcium ion levels.
Identifier: GO:0048791
Parent terms: is a synaptic vesicle exocytosis; is a calcium-ion regulated exocytosis
Child terms with annotated genes: fast, calcium ion-dependent exocytosis of neurotransmitter (1); presynaptic dense core vesicle exocytosis (4)
Aspect: biological process
Evidence codes: IEA electronic annotation; ISS sequence or structural similarity

Genes annotated directly (4):
- DOC2B (double C2 domain beta): involved in, ISS; IEA
- RIMS2 (regulating synaptic membrane exocytosis 2): involved in, ISS
- STX1B (syntaxin 1B): involved in, IEA
- SYT7 (synaptotagmin 7): involved in, ISS

Further genes annotated to more specific terms (5):
- SNAP25 (synaptosome associated protein 25)
- STXBP1 (syntaxin binding protein 1)
- STXBP2 (syntaxin binding protein 2)
- STXBP3 (syntaxin binding protein 3)
- SYT1 (synaptotagmin 1)
